GO term: tendon cell differentiation
Species: Danio rerio
Database: Gene Ontology annotations
Description: The process in which a relatively unspecialized cell acquires the specialized features of a tendon cell. Tendon cell are elongated fibrocytes in which the cytoplasm is stretched between the collagen fibres of the tendon. Tendon cells have a central cell nucleus with a prominent nucleolus, a well-developed rough endoplasmic reticulum, and are responsible for synthesis and turnover of tendon fibres and ground substance.
Identifier: GO:0035990
Synonyms: muscle attachment cell differentiation
Parent terms: is a cell differentiation; part of tendon formation
Aspect: biological process
Evidence codes: IMP mutant phenotype

Genes annotated directly (3):
- ebf3a (EBF transcription factor 3a): acts upstream of or within, IMP PMID:39216481
- scxa (scleraxis bHLH transcription factor a): acts upstream of or within, IMP PMID:39216481
- ebf1a (EBF transcription factor 1a): acts upstream of or within, IMP PMID:39216481
